Organism: Xenopus laevis
Source: Gene Ontology annotations
Aspect: cellular component
Evidence codes: IEA electronic annotation

Genes annotated directly: located in, IEA (11):
calr.L, calr.S, calr3.L, calu.L, calu.S, casq1.S, casq2.S, hsp90b1.L, hsp90b1.S, srl.L, srl.S

GO term: sarcoplasmic reticulum lumen
The volume enclosed by the membranes of the sarcoplasmic reticulum.
Identifier: GO:0033018
Parent terms: is a endoplasmic reticulum lumen; part of sarcoplasmic reticulum
